Kinase: STK26 (serine/threonine kinase 26)
Species: Homo sapiens
Database: KEA3, PTMsigDB library
Content: substrates from PTMsigDB

Substrates (5):
ATG4B, PPP1R14C, PDCD10, EZR, ASAP3
